# t-cell chronic lymphocytic leukemia cell

Organism: Homo sapiens
Source: Harmonizome dataset TISSUES Curated Tissue Protein Expression Evidence Scores
Set type: tissue
Association: protein-tissue associations by integrating evidence from manual literature curation
Measurement: association by literature curation

2-5% of all chronic lymphoproliferative disorders in the West, and 5-6% in the Chinese population. Large granular lymphocytes (LGLs) with the nucleus of a small lymphocyte but abundant cytoplasm and fine or coarse azurophilic granules; ultrastructural examination may reveal characteristic parallel tubular arrays; the LGLs are often >2x109/L. (BRENDA Tissue and Enzyme Source Ontology, BTO_0003505)

Genes (2163):
HSPA14, MSN, METTL2B, PPP1R13L, NIFK, PPA2, FAM13A, ARFIP1, CNNM3, PANK2, MBD2, RREB1, TAMALIN, TACC1, MED14, ANXA6, RAF1, EHMT2, KPNA4, AKAP1, TPR, GGA2, ASPM, C2CD5, KHDC4,
CKAP5, ACBD5, LIMA1, RRN3, PRKAR2B, APC, CANX, STK26, GSDMD, STK39, ARHGAP32, GTF3C3, SEMA4D, MINK1, MBD1, FANCE, GPBP1L1, HPS4, NUSAP1, MCM3AP, ESPL1, LPIN1, MYO18B, ITPR3, ICE1,
PHACTR4, H3C13, SNRNP200, RAI1, IRAK4, DGCR8, BLM, SMCR8, GGT1, CR2, HCLS1, GORASP2, LIG1, ELMO1, SSBP3, TKT, STRN4, KLC2, NFATC2, TUBGCP3, CCDC25, TUBA1C, PGAM1, PPM1D, H4C11,
AKAP11, DTD1, FLNB, STK17B, NEDD4, MAP4, MED1, CEP170B, HDAC7, HUWE1, ELAVL1, SYK, CARD11, SLC35F2, CGN, SYNE1, STK3, SYTL1, SRFBP1, PAK1, H4C8, SLC4A2, AHNAK, EAF2, CLNS1A,
EXOSC2, ADI1, ETV3, FUS, NOP2, FRY, KLC4, IWS1, NUP93, CSPP1, SURF2, RAVER1, PSIP1, RAD50, EIF4G1, JADE1, EML4, TNRC6B, NUP214, NCBP2, KMT5C, AAGAB, CAD, CENPT, RALGAPB,
SLAIN2, NEDD1, LAT, PI4KA, H3-3B, TET2, KISS1, TMPO, PLEKHA1, TIAM1, GOPC, GPKOW, CIRSR, TNPO3, MAST2, KRT1, CNTNAP2, BCL7B, CD3E, RAP1GAP2, SUPT6H, DCP1A, RRM2, CD1D, PPP1R35,
PIEZO1, DYNC1I1, NELFB, MCRS1, CD96, GORASP1, RBM8A, ARHGAP9, PIKFYVE, SPATA2, PNKP, PRKAA1, HDAC3, EIF4ENIF1, SMC3, PDLIM1, IL2RG, DSG2, MBP, NHERF1, MORC2, PINX1, CYB561D2, SLC1A5, NFKB1,
SENP7, TMIGD2, FLOT1, BYSL, CDK2, TRIM24, ADD3, ELOA, RPS7, CASC3, SCAMP3, PANK1, DDX54, SEC16A, HEBP2, KAT5, SYNJ2, ASMTL, NET1, CCDC137, UBR5, EIF3G, KPNA1, PXN, TTK,
EIF5B, SETBP1, THOC5, ITGA4, ABLIM1, KHDRBS1, GATAD2A, DTL, FRA10AC1, PDIA3, MTUS1, MAP3K10, NEK9, TTLL12, POM121, TBC1D12, ABRAXAS2, RUNX1T1, MDH2, GAPVD1, MCM4, ADNP, TP53RK, GFPT1, CLASRP,
EFHD2, FLVCR1, SAFB, SLC5A10, RRP9, MLKL, U2SURP, FXR1, RSL1D1, PLXNA1, GBF1, CCNT2, CDK13, PRPF31, DENND1B, RFX1, SORT1, TXNRD1, MAPK1, EMSY, THY1, PHF23, C1orf35, NCK2, DDX51,
KHSRP, DOCK5, TPPP, SSRP1, PEX1, CBFA2T3, CKAP2, ENPP1, BOK, SH3BGRL3, RBM6, NEDD9, FIP1L1, PPP1R2, H4C14, PRKD2, TLK2, NELFE, BPTF, PLXNB1, DUS3L, SMARCA5, PRP4K, DOK1, UBAP2,
SRCAP, FYB1, GAS2L1, ITGB2, WASHC2C, SLC4A1AP, DIP2B, IQGAP2, BCL11A, SUN2, TENM4, KAT6A, RASAL3, PTPN23, DHX16, ATP2A3, GAK, IFNAR1, CDC5L, PUM2, NUP50, STK4, BRAF, EP300, BAG4,
SORBS3, GIT1, HELB, SMN1, BCL7A, PRDX4, NT5E, SP100, RAMAC, TXNL4A, TAB1, FOXJ2, JADE3, SETD1B, ACD, CALM1, EPS15L1, LMTK2, FNBP4, RCOR3, TMEM131L, SAP30L, SNAPC4, ARHGAP5, NUP88,
SEPTIN5, CORO1A, GPSM3, SEPTIN2, NUP160, TXN2, KANK1, ATP8A1, HNRNPUL1, SCD, BCLAF1, PDCD4, RPP38, FOXK1, PSMD2, NUP107, LUC7L, ARHGAP25, LIMD1, RANBP10, MUS81, LDHA, OSBPL3, POM121C, LRRC47,
SRSF6, EEF2K, PDAP1, CDK7, DAXX, H3C15, NCOA3, ADAMTS18, RPS8, CHMP3, CDV3, PRKACA, GNL1, LRWD1, STAG1, NAB2, FAM76B, AAK1, SFSWAP, EIF3J, CTNNB1, ATP11B, LARP1, CRTC1, AGFG1,
GRIPAP1, DCTN2, STT3B, TXLNA, MAP4K4, RPS6KA3, TMEM192, SHCBP1, MEN1, C1orf174, DENR, CSNK1D, PI4K2A, JUNB, SHANK3, UBE4B, CHEK1, ABHD17A, MTBP, ARFGAP1, GPSM1, RPL37, HEATR6, CDCA2, PHC2,
CBLL1, CD2AP, MPRIP, SEC24B, FAM171A2, FRYL, CLASP2, IKZF2, TBC1D22B, PTPRA, KIF1B, FUNDC2, HBS1L, DNAJC9, CCND3, EDC4, UBR2, RBM14, RGCC, OSTM1, MIOS, SLC1A4, CLINT1, PRMT3, CLDN12,
ARHGAP30, RPL31, MYSM1, NDC1, NLK, CENPF, SLC3A2, ICAM2, NAGK, RAD54L2, SH3BP1, ATP5ME, CRKL, EMD, TMEM184B, MMACHC, RAD21, NACA, TAOK1, CEP131, SLC38A2, CREBBP, H3-3A, SRPK2, HMBOX1,
CRTC3, MPHOSPH8, BAP1, CDR2, PLEKHA5, THUMPD1, LRCH4, RIF1, FMNL1, NADK, CPD, TMCC1, RNF139, MAP3K12, CEP72, RABEP1, NUCKS1, MCM10, CD109, NDUFAB1, MLH1, BIN1, DEPDC1B, BCR, RANBP3,
SHC1, SYNRG, TIMELESS, MEX3B, MTMR3, BIRC2, ATP1A1, GTF2B, MAP7D3, NOP14, HNRNPDL, CACYBP, MAP3K4, SETX, RBBP4, GAB2, DDX59, RBM10, CDC42EP4, RBM39, ARID1A, TRAF5, ARSK, CDT1, OGFR,
CHMP7, STUB1, R3HDM1, CSTF2T, CCDC88C, EPRS1, PGK2, SNRPA1, MAPK14, CLN3, PDPK1, STIL, PA2G4, HEXIM1, UFD1, CD3G, NOC2L, FRAS1, KDM2B, ATXN2, TENT4B, TBC1D10B, EOMES, HMGXB4, PHRF1,
MRTFA, ADD1, PGRMC1, EEF1D, MYO5A, PPIA, RANGAP1, RC3H2, HIRIP3, UBA5, NOL9, TMEM245, CCNE2, PATL1, SLC12A7, NUCLEOLIN, CDC50A, PRKAR2A, PRKAB1, TSR3, TJP2, TAF15, SUPT20H, KLF16, LUC7L3,
SLC22A5, PCBP2, H4C2, APBB1IP, CABLES2, BATF3, TFEB, ABCC4, DLST, ICE2, EIF2S2, ANKS6, SKA3, CNOT12, AGTPBP1, OGA, PIP4P2, PHF20, BCL2L11, BRPF1, POU3F2, PTPRE, TAF9, KNL1, SCAF1,
SCAF11, SLC4A7, CNKSR2, EIF2B4, DOK2, TOB1, TEX2, MPZL1, H1-5, SIPA1L2, GCFC2, TEC, AMPD3, TFG, RSF1, RRP12, IFI16, LSM14A, LZTS1, ABCC1, ITK, SASS6, PRRC2B, NIPBL, STXBP5,
TOM1, RBM17, HERC1, RNF130, ANKS1A, CDC25B, PTPN11, MACF1, ACAA1, HSF1, EIF3A, RBM7, JPT1, HACD3, NAP1L1, MBD3, ABHD17AP1, ARFGAP2, MIER3, HMGA1, CHAMP1, RETREG3, RABL6, NARS1, NUP62,
GOLGA5, CSNK1G2, NEK7, NCAPH2, FADD, TANC2, EIF3F, HNRNPH3, ANAPC5, MAPKAPK5, CDC37L1, NISCH, SNAPC5, H4C3, TSC2, JAK3, PHF8, SPATS2, BORA, SUPT7L, BCAR3, BICD2, AKT2, PSMA5, DDX41,
ATF2, DNTTIP2, CIRBP, NDRG1, MAPT, ANKHD1, NBAS, STAG2, SLC12A4, CACNA1I, FAF1, CD1B, TSC1, TAF3, SIRT3, APEH, ARHGAP12, MFF, TCF3, POP1, STX6, HYOU1, MTMR9, HNRNPA3, MRPS16,
GNL3, ABRAXAS1, PAX2, DBN1, KLF12, MLLT3, NFIC, EIF3B, IRF2BP1, SMARCD2, CAMK2D, MOCS2, ARHGDIB, NTRK1, DIAPH1, ERF, GTSE1, MECP2, GOLGA8A, DDB2, RELB, OTUD5, TMEM87A, ALS2, PRPF3,
ATF1, SMC1A, RFC1, MVB12A, BAG6, POC5, AHCTF1, POLR2A, CCDC28B, TICRR, SLC25A46, BRAT1, MAP7D1, TAF4, RNF208, RETREG2, TBC1D9B, SIT1, DOCK10, TERF2, MATK, FOXC1, IMPA1, GPI, FARP2,
LAMTOR1, ROCK2, SNX16, HJURP, ELF2, ICAM3, GMIP, NPTN, PDCD11, ARAF, TNRC18, OXR1, RPS6KB1, MKNK2, TNIP1, TBC1D4, SSB, RAD23B, MCM3, KDM2A, MFSD6, MORC3, KCNH2, SETMAR, CEP89,
RBM23, CDCA3, OSBPL11, PROM2, GTPBP1, TRIO, CAMK4, DENND4C, HTATSF1, KCNAB2, REV3L, SFPQ, EIF4B, AFTPH, PHF21A, RPL17, PRRC2A, MANF, CENPV, PFN1, CWF19L2, GTF2I, FAM133B, BUB1, THEMIS,
BCL7C, ATP13A3, EIF2S1, C1QBP, GIMAP5, HDLBP, NCK1, SRRT, ARAP1, PPIG, SLC6A6, MAP2K2, DCAF8, STK11IP, SIRPG, RBMXL1, APBB2, ALCAM, SUV39H1, ADAR, NKAP, HTT, ERBIN, AKAP13, STRIP1,
EZH2, PPAN-P2RY11, PALB2, BRWD1, PSRC1, TPD52L2, LIG3, RPS3, NFRKB, PDLIM2, MYDGF, GAPDH, SENP3, NOP56, INTS1, INF2, ARMCX3, EIF2B5, STAT5B, FERMT2, PER1, CDC27, PURB, UBA1, PARG,
CREB1, BTN3A3, SUGP1, CLUH, FAT1, CDCA7L, PHF10, MAP4K1, DMTN, PRPF38A, PGRMC2, H4C12, EEF1B2, NOL8, BCCIP, BPIFB6, ROCK1, CASP8AP2, RBL1, SRSF11, FNIP2, STMN1, SND1, TFDP1, TLE1,
KCTD12, CEP43, SIMC1, MSL3, FAM234B, NCOA2, CD5, PPP6R1, SIRT1, DDX55, AP1AR, GLE1, KIF1C, TMX2, TARDBP, ODF2, NCAPG, SBNO1, AKAP8, KDM4B, ARMC1, GTF2F1, UBE3A, ISL2, SAP30,
ARID4B, MAP3K7, LIN37, CUX1, MLLT6, NT5C, RAPGEF1, ESYT1, CLTC, COIL, CD44, ABL1, PELO, CEP76, SALL2, SMARCC2, PCF11, TRIP11, ANTXR1, SUB1, ADGRL1, CD1C, CD28, BRPF3, TOB2,
P2RY11, DNM1L, LDB1, RAB11FIP1, PLEKHA7, ARHGAP17, PPAN, AMBRA1, TESPA1, CAP1, RPL18A, MRE11, TCF20, CLIP1, SLC2A4, DNTTIP1, RICTOR, RYBP, PURA, KDM6A, PWP2, NPHP3, FOXN3, CACNA2D2, HDAC9,
SRRM1, RRP8, LARP4, BAZ1B, TP53BP2, SIX6, SPN, PSEN1, ARHGEF11, KLC3, JPT2, DENND4A, EIF2A, PRKCA, NECTIN1, OBI1, SLC44A2, PPP1R18, PACS1, DBF4, SHTN1, FUBP1, SLX4, CDS2, FAM234A,
NSMCE2, SNTB1, HCFC1, TP53I11, FCHO1, ELK4, PAK4, MYH9, TAF7, IQSEC1, HAUS6, NUP205, MYBBP1A, PRKAR1A, COPB2, AGAP2, RTN4, ITGA5, ARMC10, HNRNPU, SVIL, MAP1A, MGA, DLG1, CEP162,
FGF16, MCC, DSN1, FOXO3, FNIP1, JMJD1C, NFATC4, LIPE, DYNC1I2, LRBA, ITGAV, ESYT2, RPS6KC1, SOS1, UBE2O, BRSK2, ALKBH5, TM9SF3, PSMD1, NOB1, EPB41L2, CRIP2, TBC1D22A, ABCF1, TMOD3,
LCP2, CTNNA1, APBA1, ELK1, TLE2, MEPCE, RNF4, NF1, SHKBP1, STK38, TXLNG, BRME1, NEK4, PLCG1, CCAR2, PALLD, FGD3, GINS2, PHF14, EIF4G3, RPS6KB2, ARHGEF6, RPL14, NDUFS3, ATAD2,
MDP1, RBM15B, RSPO4, KRI1, CNOT4, ATP1B1, HECA, PFKFB3, EPB41L5, EBAG9, CLMN, GIGYF1, HERC2, SNIP1, TUSC2, ARHGAP11A, CIZ1, CEP170, NCOA5, FAM114A2, METTL3, TLE3, SYNE2, NDRG3, PHF6,
EAPP, TNFRSF8, MDC1, BRD1, POGZ, RBMS2, AATF, FZR1, HNRNPD, DOCK7, NOLC1, RPS17, UBAP2L, NAA15, GRSF1, DOT1L, PPP1R14B, MYEF2, TGM3, GATAD2B, RAB8B, RIOK1, HLA-E, PUS7, PABPN1,
STK10, RNF20, ATG7, CDK1, CADM1, OCIAD1, SAFB2, AP2A1, ATP5F1B, EIF4G2, IPO8, PAPOLA, MIDEAS, ANKRD13D, EVL, SGPL1, TOM1L1, EIF4H, SMG1, SLA, KMT2B, COA8, RIC8A, COG3, NKTR,
HDAC4, G3BP2, CHD9, MED13, ARID4A, SYNJ1, STX10, PPFIBP1, SF3A1, MATR3, SYMPK, DNAJC21, LEO1, ATF7IP, PLXNB2, CARMIL1, UBXN1, CD247, CCNL2, SPAST, HPS5, SMN2, KANSL3, UBXN2B, DYNC1H1,
HRNR, IFT140, NFIX, RCSD1, SKI, CEP41, CHD1, MARK3, HNRNPA1, EGR2, FLII, MYO9B, CDK11A, REEP1, TWF2, DPF2, ARHGAP15, BRD9, EHD1, PTPRB, ARHGEF16, ECE1, PHC3, MTDH, AIDA,
PML, MTSS2, ACIN1, SMAP2, SNRK, DDX21, LEF1, PPP4R3A, PAG1, H4C16, PPFIA1, CHD3, LY9, MELK, ARHGEF26, CCDC86, KANSL1, OSBPL8, TFRC, LRRFIP2, NEMF, RNH1, FAM120A, OSBP, ATAD5,
SP3, PIAS1, RNF214, SMTN, PASK, FUBP3, CALM2, ELP3, ARHGAP45, SFR1, GCSAM, POLA1, SF3B2, MRTFB, PJA1, CDCA8, LRRFIP1, ROBO3, TOP2B, GRK6, PPFIBP2, SLAMF6, GBP1, CAPG, PDZD8,
COASY, ATG4B, PXK, PHF12, CPSF7, PCIF1, MAML1, SNRNP70, GPS1, FOS, SIK2, KSR1, TRAFD1, LASP1, RMDN3, C9orf78, PGM3, HLTF, PNISR, CD207, NOTCH2, KIF23, SSH2, LCK, TBC1D25,
RPS19BP1, TLK1, TRAC, CEBPZ, ATL2, RNF113A, LTV1, SAP30BP, SLC26A6, PWP1, COG6, IL1RAP, TCF12, PRPF40A, HNRNPM, C19orf47, BRD2, TXNDC9, G3BP1, RBM12, DDX20, CNOT2, TSC22D1, HSD17B4, TFIP11,
C2CD2L, CLPX, PFKFB2, BAZ2A, CHD4, BLOC1S3, C1orf198, GSK3A, SV2A, ST6GAL1, MZT2B, DCP2, FTSJ3, TAGLN2, AEBP2, STPG1, FLNA, PRNP, NCAPD3, STXBP3, SMC4, DHCR7, ITGAL, CTDSPL2, MPHOSPH6,
CAAP1, CTTN, CLASP1, RFX7, BST2, LPP, BABAM1, FBXO4, BNIP2, KIRREL1, GUK1, PIK3R2, CHAF1A, IGF2BP3, RAD18, DCTN1, SLC7A1, HNRNPA2B1, PDIA6, SNORA25, TNIK, CBL, DDX10, HMG20A, DNMT1,
SH3KBP1, BRF1, TRPT1, ALDOA, CCDC9, CUX2, PAK2, PRKCI, ARHGAP4, UBXN7, CD226, CHTF8, EPN1, HECTD4, ARPC1A, SUDS3, SLC39A3, CCDC88A, PHKA2, SERBP1, SP110, H4C4, SMG9, SPC24, KDM3B,
MED4, DDX42, SRRM2, MAPK3, P2RY8, CPSF6, POLM, GZMH, HDAC2, PPP6R3, RANBP1, EMB, PPP1R12A, FKBP1A, INSR, CAMSAP2, H4C6, N4BP2, TOPBP1, NOP58, GALNT5, AKIRIN2, SETD1A, CYBRD1, MAPK6,
ITGB1, SAMD4B, PAPOLG, NDUFV3, PCBP1, ATP5F1A, PTPN18, RBBP6, EXOC1, MPHOSPH9, TAPT1, H4C9, BSG, TOMM20, GIGYF2, FKBP15, R3HDM2, NCAPH, H3C14, SF3A3, TMEM179B, ECT2, ARPP21, BMP2K, RALGAPA1,
DDX46, SMARCC1, TAF6, PPIL4, GCH1, IGSF8, NIPAL3, ANAPC2, NEO1, SYDE2, ITPKB, PHF3, SRSF2, PKP4, LPXN, DHX36, CDK6, MED24, RGS14, ITGA2, GSDME, TNRC6A, UBR1, MPHOSPH10, RAET1G,
NDRG2, TJP3, PDZD7, SNX15, CARMIL2, HMGN1, CRYBG1, SIK3, CDCA5, NUMB, CHAF1B, NFIL3, IKZF1, UCKL1, KAT7, EHBP1, HNRNPK, CASKIN2, CBX8, HSPA8, INCENP, PARN, CLN6, OSTF1, PSMA3,
BRCA1, LARP4B, DNAJC2, EIF2AK2, NBN, RCOR1, CHTF18, ASXL1, TTC7A, TBCB, PRKAR1B, CERT1, MTMR14, MACO1, GOLGA8B, MAP3K2, PLEC, UBL4A, RALY, TLE4, CD3D, KIF21A, DOCK11, SSX2IP, MICALL1,
AKAP9, KIDINS220, SSBP2, PDE11A, AP3B2, GTPBP4, RIPK1, SACS, MAST3, SMARCA4, ARHGAP39, CDC23, TCOF1, PDE7B, ERI1, ADA, ACBD3, LDHB, PTPN7, PCNT, LAIR1, NELFA, ELF4, TSC22D4, MYNN,
MAVS, PRKACB, LMO7, PKM, MTA2, DPH2, CHCHD3, LNPK, PDCD5, PTPRF, ILF3, CPEB1, ARHGAP35, NIBAN2, UBASH3A, RPS6KA5, SCML2, NACA3P, RIC8B, PPID, BCL2L2, TBC1D10C, DCAF6, SIPA1L3, ATXN2L,
FNBP1, CCDC88B, CRAMP1, MKI67, INPP4A, PHKA1, HSP90AA1, EIF4EBP1, SESN1, PDE12, TNFAIP3, SART1, PARD6A, RBM27, ACLY, TMED1, STAT1, NEDD4L, ADARB1, SPAG9, CEP55, PFAS, IFT38, OTUD4, SMARCA2,
RPL26L1, SEPTIN9, PHLDB2, BTN2A1, DNAJA2, MAF1, H4C15, TDP1, EPS15, IBTK, SEC31A, H4C13, FRMPD4, HSPD1, INO80B, AMPD2, AFF4, ESF1, TJAP1, ATXN7L3, PON3, STX7, GRB2, CTR9, RBM15,
BZW1, TTF1, INO80, FOXJ3, CDK5RAP2, PIK3R1, TMF1, DNAJC5, SSBP4, ERC1, PBRM1, MYO18A, CCDC14, CLDND1, TYMS, SPICE1, RNF169, COPS7B, DNM2, TSLIG2, RNF213, MIER1, SAC3D1, PRAG1, JAM3,
E2F1, NCAPD2, BZW2, PRPSAP2, EPB41, EIF4EBP2, SNX5, SIN3A, PPME1, TBC1D2B, MAP1S, ATP2A2, BBX, FAM169A, SAMD1, DCP1B, TAF9B, PLCG2, ETV6, U2AF2, STARD3NL, CUL4B, RNF34, LARP1B, UGGT2,
PDS5B, TMEM26, ANKRD27, BAD, CD7, BIN2, GPATCH2, RPRD1B, RRP1B, NUCB2, DENND1A, NRDC, HASPIN, NUP188, GOLGB1, POLDIP3, THRAP3, CCNYL1, GATA3, PTPRS, SLC23A2, PHIP, BARD1, CENPU, ANKRD11,
CLSPN, CLK3, EXOC4, LMNB2, KPNA2, DMXL2, LAX1, PNN, PCM1, PRR12, DNAJC1, MICAL3, MFAP1, MIS18BP1, STAU2, GRAMD1A, LAS1L, TBC1D15, CHD7, RCC2, SSBP1, ACACA, MCM6, POLR3E, VIRMA,
SLK, RBM25, BCL9, NSUN2, DCLRE1C, AFF1, PPM1A, CPSF1, NIN, SIRT2, DDX24, PPFIA3, PAX5, ANAPC4, PAGR1, HIVEP2, CSNK1E, TSHZ3, SPRY2, ATRIP, ABL2, PRPF6, LATS1, PPP1R9B, CDK17,
DIDO1, TLN1, PSMC1, ETS1, PPP2R5E, H4C5, BOD1L1, DNAJA1, ALYREF, SLC29A1, CDC40, GYPC, TPMT, ARID3A, SNTB2, PPP4R2, PRIMPOL, SELL, CFL1, INPP5F, TRMT2A, TBC1D1, JUN, PSME3, VSIR,
TRMT61A, BCAS3, DNAAF2, RANBP2, ARL6IP4, PRKDC, NOC3L, SMC6, PI4KB, ARHGEF12, EIF6, EGR1, RPP30, POLA2, PTPRCAP, SMC5, CLCN7, CEP250, MARCKSL1, CDKN2AIP, CD83, BCOR, NRBP1, RER1, SBF1,
ATP11C, SLC39A14, AKT1S1, SKAP1, ARHGEF1, RBBP8, KDM1A, PKN2, SGTA, H4C1, RUNX1, RIOK2, ITSN1, E4F1, TDRD7, RAP1GAP, RAB3GAP1, H1-10, NUFIP2, NCOR1, LAMA5, SCAF4, PDE4A, ARVCF, PRRC2C,
LRCH3, MRGBP, DOCK2, SETD2, DEF6, PSMC4, GRB10, SASH3, GLCCI1, FOXK2, STRN3, RPRD2, CD47, EI24, DNAJC8, NACC1, TOPORS, TERF2IP, SMARCAD1, GMEB2, KIF2A, SLC24A1, EDC3, ATP5IF1, PARP1,
MACROH2A1, ERCC6L, COPA, IGKV5-2, TMEM87B, SLC39A6, SLBP, TAL1, TTLL4, PTPRK, RPTOR, MYH10, RBM3, ANKLE2, ARHGEF2, RSBN1L, ICAM5, KMT2A, PDS5A, NAP1L4, DHX34, LNPEP, TRIP12, PRKAB2, KPNA3,
RAB3IP, DOCK4, SRP72, NDUFB2, SON, CPSF4, FBRSL1, LEMD3, MIGA2, ASXL2, ENC1, CCNH, AFF2, TSFM, FUNDC1, ICAM1, FEN1, PTPN6, TPI1, POLR1A, ANTXR2, ATF4, PTPRC, PSMD14, CIAPIN1,
ARFGAP3, MED13L, CBX5, CTPS1, ANKRD17, TMEM9, CSTF2, GTF3C2, TRAPPC12, RAB1A, MYCBP2, NCBP1, PARD3, CIT, PLCL2, RIC1, ARHGEF7, AKNA, SF1, RBM4, LMNB1, ARFGEF2, NSL1, CTCF, RNF14,
NR2C2, FBXO38, CDK12, TFDP2, CD48, RACGAP1, CPSF2, GPATCH8, HDAC1, MAP9, UBR4, PRR11, SPTAN1, GPHN, MTA1, SLC2A1, GGA1, NFATC2IP, MAT2B, MED12, IKBKB, GCN1, SMG6, RPL22L1, TWF1,
PIK3C2A, BET1L, ENGASE, DAGLB, PACC1, L3MBTL3, RING1, SF3B1, SLC9A1, SCRIB, MDN1, ANLN, CLPP, CCT3, RBM34, MLLT10, SRPK1, BRD3, CTIF, PPP6R2, SNX17, HOMEZ, SPEN, CAMSAP1, ASF1A,
KIF21B, EVI2B, POLR1G, ARPC3, CCDC6, OIP5, NUP35, REPS1, CCNL1, BLVRA, MAP3K11, EME1, NONO, TAF1, MDM2, NMD3, GRAP2, RBL2, NBEAL2, DHX30, PHC1, LSAMP, SENP5, MAP3K3, TENT2,
SLC12A6, STRN, DTNBP1, AFDN, CIC, PRCC, CHD8, SMARCE1, BCL11B, PPP1R12C, KIF22, F5, CRTC2, HNRNPH2, NASP, IGF2R, HIVEP1, MTCL1, PUSL1, MYBL2, BRD8, IRF2BP2, HNRNPC, DYNC1LI1, RBMX,
FERMT3, INTS10, SUZ12, SNX29, HELZ, JUND, PSD4, PGM1, NCSTN, FXR2, RPS2, COL6A2, TBC1D10A, FKBP5, NSRP1, BTN3A2, PPM1G, CTU2, BRIP1, SLC7A6OS, ANAPC1, PAICS, RB1, HP1BP3, CCT8,
RNF8, SSR1, HDGF, RBM5, EIF5, DCAF5, PRKCQ, SCAP, BAHD1, MAP4K2, MIR1244-1, NPM1, KIF13B, EP400, HSPA4, LARP7, IGF2BP2, SMG7, NCOA7, BUD13, PHF2, RERE, PEBP1, SNX1, RAD9A,
TDRD3, TTC14, CENPC, PFKP, IRS1, IRF2BPL, DVL2, NSFL1C, DSP, GYS1, CDC16, ARID1B, TRAM1, LIN9, OXSR1, IQCE, N4BP1, ENO1, TROAP, PKN1, PAXBP1, EHBP1L1, FLI1, SNORA29, VPS50,
ITSN2, MYADM, PTGES3, FAM8A1, LCP1, FKBP10, RUBCN, GMPS, RBM33, GIT2, TOR1AIP1, SNAPIN, EML3, PRDM10, NCOR2, CBFA2T2, GSK3B, HIPK1, EIF3D, DMAP1, LSP1, DKC1, DYRK1A, RALBP1, QRICH1,
TP53BP1, HNRNPH1, MTRES1, FBXW9, NUP210, TUBB6, RB1CC1, SUGP2, PSMF1, RFFL, EXOSC9, CAPN7, TMEM230, RFTN1, SNX2, SIPA1L1, CD82, PANK4, TMX1, COX6C, PTPRU, PI4K2B, UBFD1, NUP98, TRERF1,
LRFN1, NOA1, TNRC6C, DBNL, UBN1, NUP153, CSRP1, RAD23A, GOLGA4, MPP2, JAKMIP1, TASOR, ATP7A, RADIL, SRC, IVNS1ABP, PTK7, RPLP2, TMED10, ARFGEF1, TOP2A, ACAP2, PRKCD, ITPRID2, GTF3C4,
ADGRE5, CCDC61, STIM1, IPO5, CD38, ADAM10, ALB, MARF1, MAFK, GAS7, SULT4A1, ATG3, HMGCS1, ATRX, DNAJC17, MICAL1, EMC1, TACC3, KDM5A, GTF3C1, KTI12, RNF168, TBC1D5, NUP133, ING5,
UBE2E2, RAB11FIP5, SERINC1, CNTN6, RASGRP4, CSTF3, DDI2, PPIP5K2, SQSTM1, MCM2, MTMR2, MCM7, PCYT1A, PUM1, KIF2C, ELF1, MADD, HIRA, PACSIN3, CALM3, KDM5C, RAPGEF2, DNPH1, NUMA1, PJA2,
TRIM28, SMNDC1, NR3C1, BAZ1A, TGS1, STAM2, DCAF10, CHERP, PMPCB, SPTBN1, NFIA, SPAG5, ARID3B
